Organism: Gallus gallus
Source: Gene Ontology annotations
Aspect: biological process
Evidence codes: IBA biological aspect of ancestor; IEA electronic annotation

Genes annotated directly (3):
- GDE1 (glycerophosphodiester phosphodiesterase 1): involved in, IBA
- NAAA: involved in, IEA
- NAPEPLD (N-acyl phosphatidylethanolamine phospholipase D): involved in, IBA

GO term: N-acylethanolamine metabolic process
The chemical reactions and pathways involving N-acylethanolamines. An N-acylethanolamine is an ethanolamine substituted at nitrogen by an acyl group.
Identifier: GO:0070291
Synonyms: N-acylethanolamine metabolism; NAE metabolic process; NAE metabolism
Parent terms: is a primary alcohol metabolic process
